GO term: carboxy-lyase activity
Species: Bos taurus
Database: Gene Ontology annotations
Description: Catalysis of the nonhydrolytic addition or removal of a carboxyl group to or from a compound.
Identifier: GO:0016831
Synonyms: decarboxylase activity
Parent terms: is a carbon-carbon lyase activity
Child terms with annotated genes: aminocarboxymuconate-semialdehyde decarboxylase activity (1); adenosylmethionine decarboxylase activity (1); aromatic-L-amino-acid decarboxylase activity (1); aspartate 1-decarboxylase activity (1); diphosphomevalonate decarboxylase activity (1); glutamate decarboxylase activity (2); histidine decarboxylase activity (1); methyl/ethyl malonyl-CoA decarboxylase activity (1); ornithine decarboxylase activity (1); orotidine-5'-phosphate decarboxylase activity (1); phosphatidylserine decarboxylase activity (2); phosphoenolpyruvate carboxykinase activity (2); phosphopantothenoylcysteine decarboxylase activity (1); phosphoribosylaminoimidazole carboxylase activity (1); sulfinoalanine decarboxylase activity (2); uroporphyrinogen decarboxylase activity (1); gamma-glutamyl carboxylase activity (1); oxaloacetate decarboxylase activity (2); D-dopachrome decarboxylase activity (1); aconitate decarboxylase activity (1); dehydro-L-gulonate decarboxylase activity (1); UDP-glucuronate decarboxylase activity (2); malonyl-CoA decarboxylase activity (1); 2-oxo-4-hydroxy-4-carboxy-5-ureidoimidazoline decarboxylase activity (1); 4-hydroxy-3-methoxy-5-polyprenylbenzoate decarboxylase activity (1)
Aspect: molecular function
Evidence codes: IBA biological aspect of ancestor; IEA electronic annotation; ISS sequence or structural similarity

Genes annotated directly (2):
- GADL1 (glutamate decarboxylase like 1): enables, IEA; IBA
- ECHDC1 (ethylmalonyl-CoA decarboxylase 1): enables, ISS; IBA

Genes annotated directly: enables, IEA (11):
ACMSD, AZIN2, COQ4, CSAD, DDC, GAD1, GAD2, HDC, LOC529488, MVD, URAD

Further genes annotated to more specific terms (19):
PPCDC UROD ME1 DDT PCK1 PCK2 LOC617301 GOT1 MLYCD AMD1 ACOD1 UXS1 FAHD1 BKGD ODC1 PAICS UMPS PISD GGCX
